response to arachidonate
Mus musculus, Gene Ontology annotations

Any process that results in a change in state or activity of a cell or an organism (in terms of movement, secretion, enzyme production, gene expression, etc.) as a result of an arachidonic acid stimulus.

Identifier: GO:1904550
Synonyms: response to arachidonic acid
Parent terms: is a response to fatty acid
Child terms with annotated genes: cellular response to arachidonate (3)
Aspect: biological process
Evidence codes: IEA electronic annotation; ISO sequence orthology

Genes annotated directly (2):
- Hmox1 (heme oxygenase 1): involved in, ISO
- Ppp5c (protein phosphatase 5, catalytic subunit): involved in, ISO; IEA

Further genes annotated to more specific terms (3):
- Kcnk10 (potassium channel, subfamily K, member 10)
- Kcnk2 (potassium channel, subfamily K, member 2)
- Kcnk4 (potassium channel, subfamily K, member 4)
